Relations of Homo sapiens EIF2B2 in curated interaction databases, through Pathway Commons

EIF2B2 interacts with ABCF1 (BioGRID) [PMID 22863883]; AGO1 (BioGRID) [PMID 17932509]; APP (BioGRID) [PMID 21832049]; ATG16L1 (BioGRID) [PMID 30196744]; ATP2B2 (BioGRID) [PMID 33961781]; B3GALNT2 (IntAct/BioGRID) [PMID 28514442, 33961781]; BTC (BioGRID) [PMID 33961781]; BTNL9 (BioGRID) [PMID 33961781]; BZW2 (IntAct/BioGRID) [PMID 27173435]; C3orf18 (BioGRID) [PMID 33961781]; C9orf72 (IntAct/BioGRID) [PMID 21516116, 25416956, 32296183]; CA14 (IntAct/BioGRID) [PMID 26186194, 28514442, 33961781]; CAVIN1 (BioGRID) [PMID 35831314]; CCT3 (IntAct/BioGRID/HPRD) [PMID 16169070]; CD226 (BioGRID) [PMID 33961781]; CD40 (BioGRID) [PMID 33961781]; CD70 (BioGRID) [PMID 33961781]; CDC27 (BioGRID) [PMID 35831314]; CDK5RAP2 (IntAct) [PMID 35709258]; CFTR (IntAct) [PMID 36012204]; CLEC2B (BioGRID) [PMID 33961781]; CMAS (BioGRID) [PMID 33961781]; COMTD1 (BioGRID) [PMID 33961781]; CSNK2A2 (BioGRID) [PMID 21988832]; DCC (IntAct/BioGRID) [PMID 20434207].
EIF2B2 interacts with DDRGK1 (BioGRID) [PMID 32807901]; DDX1 (BioGRID) [PMID 22863883]; DHX9 (BioGRID) [PMID 22863883]; DIMT1 (BioGRID) [PMID 22863883]; DLD (IntAct/BioGRID) [PMID 29128334]; EDC4 (BioGRID) [PMID 22863883]; EFNB1 (BioGRID) [PMID 33961781]; EFNB2 (IntAct/BioGRID) [PMID 26186194, 28514442, 33961781]; EGFR (BioGRID) [PMID 23956138, 24797263]; EIF2B1 (IntAct/BioGRID/HPRD) [PMID 10805739, 21795329, 26344197, 27173435, 28514442, 29599245 and 3 more]; EIF2B3 (IntAct/BioGRID) [PMID 22863883, 22939629, 26344197, 27173435, 28514442, 29599245 and 3 more]; EIF2B4 (IntAct/BioGRID/HPRD) [PMID 9446619, 22939629, 25416956, 25910212, 26344197, 27173435 and 7 more]; EIF2B5 (IntAct/BioGRID/HPRD) [PMID 10858531, 22939629, 26344197, 27173435, 28514442, 29599245 and 3 more]; EIF2S1 (IntAct/HPRD) [PMID 8887689, 31048492]; EIF2S3 (IntAct/BioGRID) [PMID 31048492, 35271311]; EIF3K (BioGRID) [PMID 22863883]; EIF5 (BioGRID) [PMID 26344197, 35271311]; ENPP1 (IntAct/BioGRID) [PMID 28514442]; ENTPD2 (BioGRID) [PMID 33961781]; EPB41L3 (IntAct/BioGRID) [PMID 24366813]; EPHA1 (IntAct/BioGRID) [PMID 28514442, 33961781]; EXOG (IntAct/BioGRID) [PMID 28514442, 33961781]; FAM174A (BioGRID) [PMID 33961781]; FGF14 (BioGRID) [PMID 33961781]; FKBP3 (BioGRID) [PMID 22863883].
EIF2B2 interacts with GOLM1 (IntAct/BioGRID) [PMID 28514442, 33961781]; GOLM2 (BioGRID) [PMID 33961781]; GPR17 (BioGRID) [PMID 33961781]; GPR183 (IntAct/BioGRID) [PMID 26186194, 28514442, 33961781]; GYPB (IntAct/BioGRID) [PMID 28514442, 33961781]; HNRNPA2B1 (BioGRID) [PMID 22863883]; HNRNPM (BioGRID) [PMID 22863883]; HNRNPU (BioGRID) [PMID 22863883]; IGF2BP3 (BioGRID) [PMID 22863883]; IGSF8 (BioGRID) [PMID 26186194]; ILF2 (BioGRID) [PMID 22863883]; LMBR1L (BioGRID) [PMID 31073040]; LRRK2 (IntAct) [PMID 31046837]; MCU (IntAct/BioGRID) [PMID 27173435]; MFAP1 (BioGRID) [PMID 35831314]; MFSD4B (IntAct/BioGRID) [PMID 28514442, 33961781]; MRE11 (BioGRID) [PMID 22863883]; MRFAP1L1 (IntAct/BioGRID) [PMID 25416956]; NCK1 (HPRD) [PMID 11959995]; NECTIN4 (IntAct/BioGRID) [PMID 26186194, 28514442, 33961781]; NELFB (BioGRID) [PMID 22863883]; NMT1 (BioGRID) [PMID 22863883]; NUMA1 (BioGRID) [PMID 35271311]; OGFR (BioGRID) [PMID 35831314]; OPN3 (IntAct/BioGRID) [PMID 26186194, 28514442, 33961781].
EIF2B2 interacts with P2RX4 (BioGRID) [PMID 26186194, 33961781]; PACC1 (BioGRID) [PMID 33961781]; PARP1 (BioGRID) [PMID 35013556]; PCDH9 (BioGRID) [PMID 33961781]; PCGF6 (BioGRID) [PMID 21516116]; PIP4P1 (BioGRID) [PMID 33961781]; PIP4P2 (BioGRID) [PMID 33961781]; PLEKHA4 (BioGRID) [PMID 31091453]; PNKD (BioGRID) [PMID 26186194]; PRKN (BioGRID) [PMID 35256949]; PTAFR (BioGRID) [PMID 33961781]; PTBP1 (BioGRID) [PMID 22863883]; PTGER3 (IntAct/BioGRID) [PMID 26186194, 28514442, 33961781]; QARS1 (BioGRID) [PMID 22863883]; RACK1 (BioGRID) [PMID 35271311]; RC3H1 (BioGRID) [PMID 30209976]; RECQL4 (BioGRID) [PMID 29229926]; RFC4 (BioGRID) [PMID 22863883]; RPL10 (IntAct/BioGRID) [PMID 26496610]; RPS27A (BioGRID) [PMID 28514442, 33961781]; RTCB (BioGRID) [PMID 22863883]; RTRAF (BioGRID) [PMID 22863883]; SEC62 (BioGRID) [PMID 33961781]; SELENOT (BioGRID) [PMID 33961781]; SIGLECL1 (IntAct/BioGRID) [PMID 28514442, 33961781].
EIF2B2 interacts with SLC10A7 (IntAct/BioGRID) [PMID 28514442, 33961781]; SLC27A2 (IntAct/BioGRID) [PMID 28514442, 33961781]; SMDT1 (IntAct/BioGRID) [PMID 27173435]; SPN (BioGRID) [PMID 26186194, 33961781]; SPTBN1 (BioGRID) [PMID 22863883]; STING1 (IntAct) [PMID 29251827]; STX12 (IntAct/BioGRID) [PMID 26186194, 28514442, 33961781]; SYT1 (IntAct/BioGRID) [PMID 28514442, 33961781]; SYT2 (BioGRID) [PMID 33961781]; TACSTD2 (BioGRID) [PMID 33961781]; TET2 (BioGRID) [PMID 30404004]; TMEM164 (BioGRID) [PMID 33961781]; TNFSF13B (IntAct/BioGRID) [PMID 30833792]; TPST2 (BioGRID) [PMID 33961781]; TRIM67 (BioGRID) [PMID 36215168]; UBA52 (IntAct/BioGRID) [PMID 28514442, 33961781]; UBB (IntAct/BioGRID) [PMID 28514442, 33961781]; UBC (BioGRID) [PMID 28514442, 33961781]; UTP14A (BioGRID) [PMID 33961781]; VAMP3 (IntAct/BioGRID) [PMID 28514442, 33961781]; VTI1B (IntAct/BioGRID) [PMID 26186194, 28514442, 33961781]; WNK1 (BioGRID) [PMID 22863883]; XPO1 (BioGRID) [PMID 26673895]; YBX1 (BioGRID) [PMID 22863883]; YBX3 (BioGRID) [PMID 22863883].
EIF2B2 interacts with ZNF326 (BioGRID) [PMID 33961781]; ZNF598 (BioGRID) [PMID 28685749]; ZRANB1 (BioGRID) [PMID 35944360].
EIF2B2 is in a complex with EIF2B1 (CORUM) [PMID 24532666]; EIF2B3 (CORUM) [PMID 24532666]; EIF2B4 (CORUM) [PMID 24532666]; EIF2B5 (CORUM) [PMID 24532666].